Relations of Homo sapiens NDUFB4 in curated interaction databases, through Pathway Commons

NDUFB4 interacts with ABCD1 (BioGRID) [PMID 22939629]; AURKA (BioGRID) [PMID 32989298]; BAG3 (IntAct/BioGRID) [PMID 26496610]; C15orf48 (BioGRID) [PMID 27499296]; CFTR (IntAct) [PMID 36012204]; CSNK1A1 (BioGRID) [PMID 27684187]; DDX39A (BioGRID) [PMID 32393512]; DEPTOR (BioGRID) [PMID 35216969]; DNAJC30 (BioGRID) [PMID 33961781]; EGLN3 (BioGRID) [PMID 26972000]; ENPP6 (BioGRID) [PMID 26186194, 33961781]; ESR1 (IntAct/BioGRID) [PMID 31527615]; ESR2 (BioGRID) [PMID 29509190]; FFAR1 (BioGRID) [PMID 33961781]; FOXA1 (BioGRID) [PMID 30572598]; FTL (BioGRID) [PMID 33961781]; FUT1 (BioGRID) [PMID 33961781]; GOLT1B (IntAct/BioGRID) [PMID 26496610]; HLA-DRB1 (BioGRID) [PMID 33961781]; HSCB (IntAct/BioGRID) [PMID 28380382]; INS (BioGRID) [PMID 32457219]; ITFG1 (BioGRID) [PMID 25437307]; LAMTOR3 (BioGRID) [PMID 22939629]; LMNA (BioGRID) [PMID 32344865]; LRRK2 (IntAct) [PMID 24725412].
NDUFB4 interacts with M6PR (BioGRID) [PMID 22939629]; MAX (BIND) [PMID 12808131]; MME (IntAct/BioGRID) [PMID 17342744]; MPV17 (BioGRID) [PMID 22939629]; MTARC1 (BioGRID) [PMID 22939629]; MYC (BIND/BioGRID) [PMID 12808131, 29467282]; MYL12A (BioGRID) [PMID 22939629]; NDUFA1 (BioGRID) [PMID 33961781]; NDUFA11 (IntAct/BioGRID) [PMID 24344204]; NDUFA12 (IntAct/BioGRID) [PMID 24344204]; NDUFA4 (BioGRID) [PMID 27499296]; NDUFA6 (IntAct) [PMID 12611891]; NDUFA7 (BioGRID) [PMID 33961781]; NDUFA8 (BioGRID) [PMID 26186194, 33961781]; NDUFA9 (IntAct/BioGRID) [PMID 24344204, 33961781]; NDUFB11 (IntAct/BioGRID) [PMID 28514442, 33961781]; NDUFB3 (BioGRID) [PMID 33961781]; NDUFS3 (IntAct/BioGRID) [PMID 24344204, 26186194, 27499296, 33961781]; NDUFS4 (IntAct/BioGRID) [PMID 24344204]; NDUFS5 (IntAct/BioGRID) [PMID 24344204, 33961781]; NDUFS6 (IntAct/BioGRID) [PMID 22939629, 28514442, 33961781]; NDUFV1 (IntAct/BioGRID) [PMID 24344204]; NDUFV2 (BioGRID) [PMID 22939629, 33961781]; NDUFV3 (BioGRID) [PMID 33961781]; NRP1 (BioGRID) [PMID 34709727].
NDUFB4 interacts with NUP35 (BioGRID) [PMID 32344865]; OGDH (BioGRID) [PMID 31536960]; PHB1 (BioGRID) [PMID 26344197]; PLEKHA4 (BioGRID) [PMID 31091453]; PPP4R1 (IntAct/BioGRID) [PMID 26496610]; PRKN (BioGRID) [PMID 35256949]; RAB7A (IntAct/BioGRID) [PMID 26496610]; RECQL4 (BioGRID) [PMID 29229926]; RIPK4 (IntAct/BioGRID) [PMID 26972000]; RPGRIP1L (IntAct/BioGRID) [PMID 26638075]; SCARA3 (BioGRID) [PMID 33961781]; SNIP1 (BioGRID) [PMID 35945219]; SNX27 (BioGRID) [PMID 34315543]; SPRTN (BioGRID) [PMID 33567341]; TAF1 (BIND) [PMID 12808131]; TCF3 (BioGRID) [PMID 22354994]; TIMMDC1 (IntAct/BioGRID) [PMID 24344204]; TOMM20 (BioGRID) [PMID 22939629]; TOMM5 (BioGRID) [PMID 31536960]; TRIM67 (BioGRID) [PMID 36215168]; UQCRFS1 (BioGRID) [PMID 26344197]; VAPA (IntAct/BioGRID) [PMID 26496610]; VDAC1 (BioGRID) [PMID 26344197]; WFS1 (BioGRID) [PMID 31536960]; ZRANB1 (BioGRID) [PMID 35944360].
NDUFB4 is affected by FAD (IntAct) [PMID 14681455, 16756485, 16828051, 24344204, 30030361]; FMN(3-) (IntAct) [PMID 14681455, 16756485, 16828051, 24344204, 30030361]; Fe2S2 iron-sulfur cluster (IntAct) [PMID 14681455, 16756485, 16828051, 24344204, 30030361]; Fe4S4 iron-sulfur cluster (IntAct) [PMID 14681455, 16756485, 16828051, 24344204, 30030361]; iron-sulfur cluster (IntAct) [PMID 14681455, 16756485, 16828051, 24344204, 30030361].
NDUFB4 is in a complex with MT-ND1 (IntAct/CORUM) [PMID 12611891, 14681455, 16756485, 16828051, 24344204, 30030361]; MT-ND2 (IntAct/CORUM) [PMID 12611891, 14681455, 16756485, 16828051, 24344204, 30030361]; MT-ND3 (IntAct/CORUM) [PMID 12611891, 14681455, 16756485, 16828051, 24344204, 30030361]; MT-ND4 (IntAct/CORUM) [PMID 14681455, 15317750, 16756485, 16828051, 24344204, 30030361]; MT-ND4L (IntAct/CORUM) [PMID 12611891, 14681455, 16756485, 16828051, 24344204, 30030361]; MT-ND5 (IntAct/CORUM) [PMID 12611891, 14681455, 15317750, 16756485, 16828051, 24344204 and 1 more]; MT-ND6 (IntAct/CORUM) [PMID 12611891, 14681455, 16756485, 16828051, 24344204, 30030361]; NDUFA1 (IntAct/CORUM) [PMID 12611891, 14681455, 16756485, 16828051, 24344204, 30030361]; NDUFA10 (IntAct/CORUM) [PMID 12611891, 14681455, 16756485, 16828051, 24344204, 30030361]; NDUFA11 (IntAct/CORUM) [PMID 12611891, 14681455, 16756485, 16828051, 24344204, 30030361]; NDUFA12 (IntAct/CORUM) [PMID 12611891, 14681455, 16756485, 16828051, 24344204, 30030361]; NDUFA13 (IntAct/CORUM) [PMID 12611891, 14681455, 16756485, 16828051, 24344204, 30030361]; NDUFA2 (IntAct/CORUM) [PMID 12611891, 14681455, 16756485, 16828051, 24344204, 30030361]; NDUFA3 (IntAct/CORUM) [PMID 12611891, 14681455, 16756485, 16828051, 24344204, 30030361]; NDUFA4 (CORUM) [PMID 12611891, 15317750]; NDUFA5 (IntAct/CORUM) [PMID 12611891, 14681455, 16756485, 16828051, 24344204, 30030361]; NDUFA6 (IntAct/CORUM) [PMID 12611891, 14681455, 16756485, 16828051, 24344204, 30030361]; NDUFA7 (IntAct/CORUM) [PMID 12611891, 14681455, 16756485, 16828051, 24344204, 30030361]; NDUFA8 (IntAct/CORUM) [PMID 12611891, 14681455, 16756485, 16828051, 24344204, 30030361]; NDUFA9 (IntAct/CORUM) [PMID 12611891, 14681455, 16756485, 16828051, 24344204, 30030361]; NDUFAB1 (IntAct/CORUM) [PMID 12611891, 14681455, 15317750, 16756485, 16828051, 24344204 and 1 more]; NDUFB1 (IntAct/CORUM) [PMID 12611891, 14681455, 15317750, 16756485, 16828051, 24344204 and 1 more]; NDUFB10 (IntAct/CORUM) [PMID 12611891, 14681455, 15317750, 16756485, 16828051, 24344204 and 1 more]; NDUFB11 (IntAct/CORUM) [PMID 12611891, 14681455, 15317750, 16756485, 16828051, 24344204 and 1 more]; NDUFB2 (IntAct/CORUM) [PMID 12611891, 14681455, 15317750, 16756485, 16828051, 24344204 and 1 more].
NDUFB4 is in a complex with NDUFB3 (IntAct/CORUM) [PMID 12611891, 14681455, 15317750, 16756485, 16828051, 24344204 and 1 more]; NDUFB5 (IntAct/CORUM) [PMID 12611891, 14681455, 15317750, 16756485, 16828051, 24344204 and 1 more]; NDUFB6 (IntAct/CORUM) [PMID 12611891, 14681455, 15317750, 16756485, 16828051, 24344204 and 1 more]; NDUFB7 (IntAct/CORUM) [PMID 12611891, 14681455, 15317750, 16756485, 16828051, 24344204 and 1 more]; NDUFB8 (IntAct/CORUM) [PMID 12611891, 14681455, 15317750, 16756485, 16828051, 24344204 and 1 more]; NDUFB9 (IntAct/CORUM) [PMID 12611891, 14681455, 15317750, 16756485, 16828051, 24344204 and 1 more]; NDUFC1 (IntAct/CORUM) [PMID 12611891, 14681455, 16756485, 16828051, 24344204, 30030361]; NDUFC2 (IntAct/CORUM) [PMID 12611891, 14681455, 15317750, 16756485, 16828051, 24344204 and 1 more]; NDUFS1 (IntAct/CORUM) [PMID 12611891, 14681455, 16756485, 16828051, 24344204, 30030361]; NDUFS2 (IntAct/CORUM) [PMID 12611891, 14681455, 16756485, 16828051, 24344204, 30030361]; NDUFS3 (IntAct/CORUM) [PMID 12611891, 14681455, 16756485, 16828051, 24344204, 30030361]; NDUFS4 (IntAct/CORUM) [PMID 12611891, 14681455, 16756485, 16828051, 24344204, 30030361]; NDUFS5 (IntAct/CORUM) [PMID 12611891, 14681455, 16756485, 16828051, 24344204, 30030361]; NDUFS6 (IntAct/CORUM) [PMID 12611891, 14681455, 16756485, 16828051, 24344204, 30030361]; NDUFS7 (IntAct/CORUM) [PMID 12611891, 14681455, 16756485, 16828051, 24344204, 30030361]; NDUFS8 (IntAct/CORUM) [PMID 12611891, 14681455, 16756485, 16828051, 24344204, 30030361]; NDUFV1 (IntAct/CORUM) [PMID 12611891, 14681455, 16756485, 16828051, 24344204, 30030361]; NDUFV2 (IntAct/CORUM) [PMID 12611891, 14681455, 16756485, 16828051, 24344204, 30030361]; NDUFV3 (IntAct/CORUM) [PMID 12611891, 14681455, 16756485, 16828051, 24344204, 30030361].